GO term: deadenylation-independent decapping of nuclear-transcribed mRNA
Species: Rattus norvegicus
Database: Gene Ontology annotations
Description: Cleavage of the 5'-cap of a nuclear-transcribed mRNA that is independent of poly(A) tail shortening.
Identifier: GO:0031087
Synonyms: deadenylylation-independent decapping
Parent terms: is a mRNA methylguanosine-cap decapping; part of nuclear-transcribed mRNA catabolic process, deadenylation-independent decay
Aspect: biological process
Evidence codes: IBA biological aspect of ancestor; IEA electronic annotation

Genes annotated directly (4):
- Edc4 (enhancer of mRNA decapping 4): involved in, IEA; IBA
- Dcp1a (decapping mRNA 1A): involved in, IBA
- Edc3 (enhancer of mRNA decapping 3): involved in, IEA; IBA
- Dcp1b (decapping mRNA 1B): involved in, IBA
